GO term: histone H3K36 demethylase activity
Species: Macaca mulatta
Database: Gene Ontology annotations
Description: Catalysis of the removal of a methyl group from a modified lysine residue at position 36 of the histone H3 protein. This is a dioxygenase reaction that is dependent on Fe(II) and 2-oxoglutarate.
Identifier: GO:0051864
Synonyms: [histone-H3]-lysine-36 demethylase activity; histone demethylase activity (H3-K36 specific); histone H3-K36 demethylase activity; histone H3-lysine-36 demethylase activity; histone H3-methyl-lysine-36 demethylase activity; histone-lysine (H3-K36) demethylase activity
Parent terms: is a 2-oxoglutarate-dependent dioxygenase activity; is a histone H3 demethylase activity
Child terms with annotated genes: histone H3K36me/H3K36me2 demethylase activity (3); histone H3K36me2/H3K36me3 demethylase activity (1)
Aspect: molecular function
Evidence codes: IBA biological aspect of ancestor; IEA electronic annotation

Genes annotated directly (10):
- KDM2A (lysine demethylase 2A): enables, IEA; IBA
- KDM2B (lysine demethylase 2B): enables, IEA; IBA
- KDM4A (lysine demethylase 4A): enables, IBA; IEA
- KDM4B (lysine demethylase 4B): enables, IEA
- KDM4C (lysine demethylase 4C): enables, IEA; IBA
- KDM7A (lysine demethylase 7A): enables, IEA
- KDM8 (lysine demethylase 8): enables, IBA; IEA
- PHF8 (PHD finger protein 8): enables, IEA
- RIOX1 (ribosomal oxygenase 1): enables, IBA
- RIOX2 (ribosomal oxygenase 2): enables, IBA
